Gene list: PC(18:4(6Z,9Z,12Z,15Z)/20:5(5Z,8Z,11Z,14Z,17Z))
Species: Homo sapiens
Database: Harmonizome dataset HMDB Metabolites of Enzymes
Link: http://www.hmdb.ca/metabolites/HMDB08248
Set type: metabolite
Association: protein-metabolite associations by manual literature curation
Measurement: association by literature curation

Genes (77):
PITPNM2, PITPNM1, ATP8B3, LPCAT2, PLA2G2C, PLSCR1, PLA2G10, PLTP, CHKA, LRAT, ATP11A, PNPLA6, PLA2G4C, ATP10A, PLA2G4A, PLSCR3, CLC, CHPT1, PTDSS1, PLA2G6, PLA2G3, PLSCR4, PLA2G2F, ATP8B4, LCAT,
PCTP, PLA2G12B, PITPNM3, LYPLA1, PCYT1B, PLA2G12A, PLSCR5, PLA2G15, ATP10B, ATP8B2, PEMT, PLD2, ATP8A1, PLA2G4F, PLB1, PLCD3, PLA2G1B, PITPNA, PLA2G4D, ATP11B, PLA2G4E, MOGAT2, PLD1, LYPLA2, PLD3,
PLA2G5, PLD4, PLA2G2E, PLSCR2, ABCB4, ARFGAP1, PLA2G4B, LPCAT3, LPCAT1, PLA2G2D, ATP8B1, PEBP1, PITPNB, PLA2G2A, CEPT1, ATP10D, PCYT1A, PEBP4, ATP8A2, SGMS2, ATP9A, PLD6, BDH1, SGMS1, APOA5,
SCGB1A1, ATP11C
